Organism: Dictyostelium discoideum
Source: Gene Ontology annotations
Aspect: biological process
Evidence codes: IBA biological aspect of ancestor; IEA electronic annotation; IGI genetic interaction; IMP mutant phenotype

Genes annotated directly (85):
- 5NT (hypothetical protein): involved in, IMP (part of DDANAT:0000080) PMID:12717731
- abcA10 (ABC transporter A family protein): acts upstream of or within, IMP PMID:23967067 | involved in, IBA
- abcA2 (ABC transporter A family protein): involved in, IBA; IEA
- abcA3 (ABC transporter A family protein): acts upstream of or within, IMP PMID:23967067 | involved in, IBA; IEA
- abcA4 (ABC transporter A family protein): acts upstream of or within, IMP PMID:23967067 | involved in, IBA; IEA
- abcA5 (ABC transporter A family protein): acts upstream of or within, IMP PMID:23967067 | involved in, IBA; IEA
- abcA6 (ABC transporter A family protein): acts upstream of or within, IMP PMID:23967067 | involved in, IBA; IEA
- abcA9 (ABC transporter A family protein): acts upstream of or within, IMP PMID:23967067 | involved in, IBA
- abcB4 (ABC transporter B family protein): acts upstream of or within, IMP PMID:23967067
- abcC13 (ABC transporter C family protein): acts upstream of or within, IMP PMID:23967067
- abcC14 (ABC transporter C family protein): acts upstream of or within, IMP PMID:23967067
- abcC8 (ABC transporter C family protein): acts upstream of or within, IMP PMID:23967067
- abcD2 (ABC transporter D family protein): acts upstream of or within, IMP PMID:23967067
- abcF1 (ABC transporter-related protein): acts upstream of or within, IMP PMID:23967067 | involved in, IEA
- abcF2 (ABC transporter-related protein): acts upstream of or within, IMP PMID:23967067 | involved in, IEA
- abcF4 (hypothetical protein): acts upstream of or within, IMP PMID:23967067 | involved in, IEA
- abcG10 (ABC transporter G family protein): acts upstream of or within, IMP PMID:23967067 | involved in, IBA
- abcG12 (ABC transporter G family protein): involved in, IEA
- abcG15 (ABC transporter G family protein): acts upstream of or within, IMP PMID:23967067 | involved in, IBA
- abcG17-1 (ABC transporter G family protein): acts upstream of or within, IMP PMID:23967067 | involved in, IBA
- abcG17-2 (ABC transporter G family protein): acts upstream of or within, IMP PMID:23967067 | involved in, IBA
- abcG18 (ABC transporter G family protein): acts upstream of or within, IMP PMID:23967067 | involved in, IBA; IEA
- abcG19 (ABC transporter G family protein): acts upstream of or within, IMP PMID:23967067 | involved in, IBA
- abcG2 (ABC transporter G family protein): acts upstream of or within, IMP PMID:23967067 | involved in, IBA; IEA
- abcG22 (ABC transporter G family protein): acts upstream of or within, IMP PMID:23967067 | involved in, IEA
- abcG24 (ABC transporter G family protein): acts upstream of or within, IMP PMID:23967067
- abcG4 (ABC transporter G family protein): involved in, IEA
- abcG6 (ABC transporter G family protein): acts upstream of or within, IMP PMID:23967067 | involved in, IBA; IEA
- abcG7 (ABC transporter G family protein): acts upstream of or within, IMP PMID:23967067 | involved in, IEA
- abcG8 (ABC transporter G family protein): involved in, IEA
- abcH2 (hypothetical protein): acts upstream of or within, IMP PMID:23967067
- acrA (adenylate cyclase): acts upstream of or within, IMP PMID:10556070; IMP PMID:20966074
- ampA (adhesion modulation protein A): acts upstream of or within, IMP PMID:11884033
- atg1 (ULK family protein kinase): acts upstream of or within, IMP PMID:14736886
- atg5 (autophagy protein 5): acts upstream of or within, IMP PMID:12626495
- atg6A (autophagy protein 6): acts upstream of or within, IMP PMID:14736886
- atg7 (E1-like enzyme family protein): acts upstream of or within, IMP PMID:12626495
- atg8 (autophagy protein 8): acts upstream of or within, IMP PMID:14736886
- atg9 (autophagy protein 9): acts upstream of or within, IMP PMID:20070309
- bzpF (hypothetical protein): acts upstream of or within, IMP PMID:21810415
- bzpR (hypothetical protein): acts upstream of or within, IMP PMID:22403666
- cadA (calcium-dependent cell adhesion molecule-1): acts upstream of or within, IMP PMID:21561987
- cfaD (cathepsin L-like proteinase): acts upstream of or within, IMP PMID:18611962
- cshA (citrate synthase): acts upstream of or within, IMP PMID:15225305
- DDB_G0270098 (PB1 domain-containing protein): acts upstream of or within, IMP PMID:41725323
- DDB_G0271880 (UPF0183 family protein): acts upstream of or within, IMP PMID:32116088
- DDB_G0272861 (hypothetical protein): acts upstream of or within, IMP PMID:20940261
- DDB_G0272949 (hypothetical protein): acts upstream of or within, IMP PMID:32116088
- DDB_G0274743 (MIZ-type zinc finger-containing protein): acts upstream of or within, IMP PMID:21933174
- DDB_G0281513 (equilibrative nucleoside transporter family protein): acts upstream of or within, IGI with DDB_G0283439, DDB_G0281515 PMID:39207736
- DDB_G0281515 (equilibrative nucleoside transporter family protein): acts upstream of or within, IGI with DDB_G0283439, DDB_G0281513 PMID:39207736
- DDB_G0283439 (equilibrative nucleoside transporter family protein): acts upstream of or within, IGI with DDB_G0281515, DDB_G0281513 PMID:39207736
- DDB_G0284065 (RapGAP/RanGAP domain-containing protein): acts upstream of or within, IMP PMID:24513283
- DDB_G0285927 (aminoadipate-semialdehyde dehydrogenase-phosphopantetheinyl transferase): acts upstream of or within, IMP PMID:41191498
- DDB_G0285969 (DJ-1/ThiJ/PfpI family protein): acts upstream of or within, IMP PMID:28819044
- dhkA (HisK family protein kinase): acts upstream of or within, IGI with dhkB PMID:10373524
- dhkB (HisK family protein kinase): acts upstream of or within, IGI with dhkA PMID:10373524
- dhkD (HisK family protein kinase): acts upstream of or within, IMP PMID:24086589
- dmtA (O-methyltransferase family 2 protein): acts upstream of or within, IMP PMID:18402932
- dnmA (DNA -methyltransferase): acts upstream of or within, IMP PMID:40611661
- dstC (signal transducer and activator of transcription family protein): acts upstream of or within, IMP PMID:11336701
- dymA (dynamin like protein): acts upstream of or within, IMP PMID:9880338
- frmA (FERM domain-containing protein): acts upstream of or within, IMP PMID:19002378
- glcS (glycogen synthase): acts upstream of or within, IMP PMID:18424909
- gskA (GSK family protein kinase): acts upstream of or within, IMP PMID:7813009
- hspA (chaperonin 60): acts upstream of or within, IMP PMID:12952082
- modA (alpha-glucosidase II): acts upstream of or within, IMP PMID:9397534
- pkaC (PKA family protein kinase): acts upstream of or within, IMP PMID:8565818
- pkaR (protein kinase A regulatory subunit): acts upstream of or within, IMP PMID:9435289
- pkgB (SGK family protein kinase): acts upstream of or within, IMP PMID:10873800
- ppk1 (poly P kinase): acts upstream of or within, IMP PMID:26755590
- prpf4B (DYRK family protein kinase): acts upstream of or within, IMP PMID:40531620
- psaA (puromycin-sensitive aminopeptidase-like protein): acts upstream of or within, IMP PMID:22345351
- pyk4 (CZAK family protein kinase): acts upstream of or within, IMP PMID:21205787
- rapC (Ras GTPase): acts upstream of or within, IMP PMID:34413965
- rdeA (Hpt domain-containing protein): involved in, IMP PMID:6298035
- regA (cAMP phosphodiesterase): acts upstream of or within, IMP PMID:9435289
- rnrA (ribonucleoside-diphosphate reductase): acts upstream of or within, IMP PMID:23372162
- rnrB-1 (ribonucleoside-diphosphate reductase): acts upstream of or within, IMP PMID:23372162
- rnrB-2 (ribonucleoside-diphosphate reductase): acts upstream of or within, IMP PMID:23372162
- scrA (hypothetical protein): acts upstream of or within, IMP PMID:9732292
- srsA (starvation responsive small protein): involved in, IMP PMID:18673382
- stlB (beta-ketoacyl synthase family protein): acts upstream of or within, IMP PMID:18402932
- vwkA (Alpha kinase family protein): acts upstream of or within, IMP PMID:15728726
- zakA (CZAK family protein kinase): involved in, IMP PMID:10571182

Genes annotated directly: involved in, IBA (9):
- abcG5 (ABC transporter G family protein)
- abcA7 (ABC transporter A family protein)
- abcG14 (ABC transporter G family protein)
- abcG21 (ABC transporter G family protein)
- abcG16 (ABC transporter G family protein)
- abcG11 (ABC transporter G family protein)
- abcG9 (ABC transporter G family protein)
- abcG3 (ABC transporter G family protein)
- abcA11 (ABC transporter A family protein)

Further genes annotated to more specific terms (9):
- vinA (vinculin A)
- ctxA (actin binding protein)
- aarA (hypothetical protein)
- expl3 (expansin-like protein)
- DG1062 (hypothetical protein)
- rgaA (IQGAP-related protein)
- roco11 (ROCO family protein kinase)
- spsA (hypothetical protein)
- DDB_G0270306 (hypothetical protein)

GO term: sorocarp morphogenesis
The process in which the sorocarp is generated and organized. An example of this process is found in Dictyostelium discoideum.
Identifier: GO:0031288
Parent terms: is a anatomical structure morphogenesis; part of sorocarp development
Child terms with annotated genes: sorocarp stalk morphogenesis (9)
